neurodevelopmental disorder with involuntary movements
Mus musculus, Rat Genome Database disease ontology annotations

A movement disease characterized by delayed psychomotor development and infantile or childhood onset of hyperkinetic involuntary movements, including chorea and athetosis that has material basis in heterozygous mutation of the GNAO1 gene on chromosome 16q13.

Identifier: DOID:0112276
Synonyms: NEDIM
Parent terms: is a autosomal dominant disease; is a movement disease; is a Neurodevelopmental Disorders
Evidence codes: IAGP association of genotype and phenotype; ISO sequence orthology

Genes annotated directly (2):
- Gnao1 (guanine nucleotide binding protein, alpha O): IAGP from MouseDO; ISO from OMIM; ISO from ClinVar PMID:23993195
- Lmbrd2 (LMBR1 domain containing 2): ISO from ClinVar PMID:25741868
